Charcot-Marie-Tooth disease X-linked recessive 4
Homo sapiens, Alliance of Genome Resources disease annotations

A Charcot-Marie-Tooth disease X-linked that has material basis in mutation in the AIFM1 gene on chromosome Xq26.

Identifier: DOID:0110212
Synonyms: axonal motor-sensory neuropathy with deafness and mental retardation; Charcot-Marie-Tooth disease with deafness and mental retardation; Charcot-Marie-Tooth disease X-linked recessive, type 4; CMT4X; CMTX4; Cowchock syndrome
Parent terms: is a Charcot-Marie-Tooth disease type X; is a X-linked recessive disease; is a sensorineural hearing loss; is a X-Linked Intellectual Developmental Disorders
Evidence codes: IAGP association of genotype and phenotype

Associated genes (1):
- AIFM1 (apoptosis inducing factor mitochondria associated 1): implicated, IAGP
